# DEK

Organism: Homo sapiens
Source: Harmonizome dataset Pathway Commons Protein-Protein Interactions
Set type: interacting protein
Association: protein-protein associations from low-throughput or high-throughput protein-protein interaction data
Measurement: association by data aggregation

DEK proto-oncogene. This gene encodes a protein with one SAP domain. This protein binds to cruciform and superhelical DNA and induces positive supercoils into closed circular DNA, and is also involved in splice site selection during mRNA processing. Chromosomal aberrations involving this region, increased expression of this gene, and the presence of antibodies against this protein are all associated with various diseases. Two transcript variants encoding different isoforms have been found for this gene. [provided by RefSeq, Sep 2008] (NCBI Entrez Gene Database, 7913)

Genes (354):
BCAS2, ACTC1, MSH2, PIP4K2B, MYBBP1A, RPL17, ARSB, RPS4X, UTP3, WDR77, LARP4, TF, MYO1C, BRI3BP, DDX54, RCC1, SRRM1, SMC1A, MIDEAS, KMT2A, ILF3, SRSF7, EP400, PRRC2C, CDK11A,
GTPBP4, GNL2, ZNF687, YTHDF2, RPL11, RPL23A, NRP1, NOLC1, NAT10, DMAP1, ESR1, FBRSL1, CSNK2A2, ZC3H18, CDK11B, HNRNPAB, BCR, WRN, PARP1, GPATCH2, NUCLEOLIN, UTP14A, SAP30BP, LYAR, BRD2,
DDX18, HNRNPA1, RPL36A, RPS20, XRCC6, RPL18A, NKAPD1, CDC5L, KHDRBS2, MRE11, GNB2, RPS16, USP7, LMNA, PLRG1, LUC7L3, SRPK2, PIP4K2A, THRAP3, HSPA6, RBBP4, COPS5, DECR1, DBN1, RPL5,
JUP, RPS8, EP300, ACTR2, U2AF2, UPF1, RBMX, TCOF1, AP2A1, PRKDC, HNRNPF, POP1, MSH6, NKAP, TMED9, HSPA1B, RPLP0, HNRNPUL1, HNRNPA3, RPL8, PRMT1, CLTC, LARP1, SMARCE1, MTDH,
NOP56, RPS9, H1-2, HNRNPK, RPL22, RPL36AL, RPL27A, FLNB, RNF111, PTPN12, XRCC5, FTSJ3, HP1BP3, CAPZB, DDX5, FMR1, SUPT16H, HADHA, PCNA, RBM14, AUTS2, VTN, UBTF, EWSR1, PGAM5,
RPS23, MYO1B, EIF4G1, DAXX, SMARCA4, SF3B3, H3-3A, SMARCA2, YBX1, SUMO2, H2BC7, SUMO1, HADHB, RPL24, SMARCD1, MYO6, EIF3J, RPL13A, SRSF6, RAD50, RSL1D1, CAPRIN1, UBB, UNC45A, RPS14,
HSPA9, S100A9, RUVBL1, PELP1, GSN, RPL10, SPTBN1, SYNCRIP, MRPS9, EFCAB14, HDGF, HNRNPA0, RPS15A, RPL14, MSH3, PPP1CA, NPM1, RRP12, DHX9, HNRNPA2B1, SRRM2, SCYL2, TP53BP1, RPS3, YAF2,
SDAD1, AURKB, H2AX, RPS6, H3C2, WDR5, BLM, MKI67, IRF2BP2, SMARCC2, NUMA1, CCNL1, RPL3, ATP9A, SRSF1, HAGHL, RRP1B, HACD3, HNRNPM, DDX21, TOP2B, GNB4, HNRNPR, ATP5F1B, SLC25A5,
RPL7, HNRNPU, H2AC20, SMARCA1, SNRPD1, MYH9, RPL7A, RPS12, PCGF3, GANAB, CSNK2A1, EMD, TOP2A, TRIP12, RPL10A, RCOR1, GPC4, TFRC, ACTB, RPSA, PCGF5, UBAP2L, RPL19, GNB1, CCDC59,
INTS1, SDC2, HDAC2, IMPDH2, SMARCA5, RNF2, MYH14, ILF2, RPL13, CAND1, RPL4, SRPK1, NAP1L1, PRMT5, RPL6, EED, SRSF2, LACTB, EIF4A1, ALKBH7, DDX3X, GLYR1, EPB41L5, DDX27, YWHAZ,
CDK2, DNAJB11, MACROH2A1, DKC1, DHX30, EFTUD2, RPL15, MCM2, POLR1A, GOLGA2, DCAF7, H2BC21, RUVBL2, PNN, PYM1, TFAP2A, HNRNPA1L2, RAD21, SF3B1, ACTN1, RYBP, RPL18, PSIP1, RPS2, MYL6,
BAZ1B, KAT2B, ARK2N, RBM39, SHOC2, STAU1, RPS13, ELAVL1, GNL3, HDAC1, YBX3, CBX1, TOP1, RPL37A, DDX50, SAP18, H4C6, HIRIP3, SQSTM1, NOP58, AKAP8, ATAD3A, FBRS, EIF4G3, RPS24,
RPL36, CHD4, PIP4K2C, RPS26, RPN1, HSPD1, RPS3A, H1-1, SPTAN1, ZIK1, AHNAK, FUS, G3BP1, PHF14, EXOSC2, HSPA8, SMARCC1, SIN3A, AIFM1, AP2M1, DHX15, ADNP, RAN, PABPC1, CBX5,
G3BP2, CSNK2B, UBC, RBM28, WDR36, RING1, CCNL2, RPN2, DDX17, IQGAP1, HNRNPD, RBBP7, HSPA5, FLNA, NOP2, EIF3B, PRP4K, CREBBP, TBL2, BCLAF1, NUP153, BRCA1, DNAH2, XRCC4, BTAF1,
ACTR3, COIL, LUZP2, PRPF19

Link: http://www.ncbi.nlm.nih.gov/gene/7913
